# Joubert syndrome 25

Organism: Homo sapiens
Source: GenCC gene-disease validity submissions

Genes (1):
- CEP104 (centrosomal protein 104): moderate (autosomal recessive, Ambry Genetics); strong (autosomal recessive, Labcorp Genetics (formerly Invitae)) PMID:26477546; definitive (autosomal recessive, G2P) PMID:26477546

Identifier: MONDO:0014770
